GO term: membrane repolarization during bundle of His cell action potential
Species: Mus musculus
Database: Gene Ontology annotations
Description: The process in which ions are transported across a membrane such that the bundle of His cardiac muscle cell membrane potential changes in the direction from the positive membrane potential at the peak of the action potential towards the negative resting potential.
Identifier: GO:0086050
Synonyms: membrane repolarization during bundle of His cardiac muscle cell action potential
Parent terms: is a membrane repolarization during cardiac muscle cell action potential; part of bundle of His cell action potential
Aspect: biological process
Evidence codes: IEA electronic annotation; ISO sequence orthology

Genes annotated directly (1):
- Kcna5 (potassium voltage-gated channel, shaker-related subfamily, member 5): involved in, IEA; ISO
